Organism: Homo sapiens
Source: Harmonizome dataset CORUM Protein Complexes
Set type: protein complex
Association: protein-protein complex associations from curated complexes
Measurement: association by literature curation

Genes (7):
- MEAF6 (MYST/Esa1 associated factor 6)
- JADE3 (jade family PHD finger 3)
- ING5 (inhibitor of growth family member 5)
- KAT7 (lysine acetyltransferase 7)
- JADE2 (jade family PHD finger 2)
- ING4 (inhibitor of growth family member 4)
- JADE1 (jade family PHD finger 1)

Gene list: HBO1 complex
Link: http://mips.helmholtz-muenchen.de/genre/proj/corum/complexdetails.html?id=2858
